GO term: FATZ binding
Species: Sus scrofa
Database: Gene Ontology annotations
Description: Binding to a member of the FATZ family of proteins, filamin-, actinin-, and telethonin-binding proteins of the Z-disc of striated muscle. FATZ proteins are located in the Z-disc of the sarcomere and are involved in a complex network of interactions with other Z-band components.
Identifier: GO:0051373
Synonyms: calsarcin 1 binding; calsarcin 2 binding; calsarcin 3 binding; calsarcin binding; FATZ 1 binding; FATZ 2 binding
Parent terms: is a cytoskeletal protein binding
Aspect: molecular function
Evidence codes: IEA electronic annotation

Genes annotated directly (1):
- MYOZ1 (myozenin 1): enables, IEA
